Organism: Rattus norvegicus
Source: Gene Ontology annotations
Aspect: biological process
Evidence codes: IEA electronic annotation; ISO sequence orthology

Genes annotated directly (1):
- Slc39a8 (solute carrier family 39 member 8): involved in, IEA; ISO

GO term: plasma membrane selenite transport
The directed movement of inorganic selenite (HSeO3-1 at physiological pH) across a plasma membrane.
Identifier: GO:0097080
Synonyms: plasma membrane hydrogenselenite transport
Parent terms: is a transmembrane transport
